# 6-phosphofructokinase complex

Organism: Sus scrofa
Source: Gene Ontology annotations
Aspect: cellular component
Evidence codes: IBA biological aspect of ancestor; IEA electronic annotation

A protein complex that possesses 6-phosphofructokinase activity; homodimeric, homooctameric, and allosteric homotetrameric forms are known.

Genes annotated directly (3):
- PFKL (phosphofructokinase, liver type): part of, IBA
- PFKM (phosphofructokinase, muscle): part of, IBA; IEA
- PFKP (phosphofructokinase, platelet): part of, IBA

Identifier: GO:0005945
Parent terms: is a transferase complex, transferring phosphorus-containing groups; part of cytosol
